Gene list: GOBP_REGULATION_OF_ENDODERMAL_CELL_DIFFERENTIATION
Species: Homo sapiens
Database: MSigDB 2026.2.Hs, GO biological process
Description: regulation of endodermal cell differentiation
Exact source: GO:1903224

Members (5):
- COL5A1 (collagen type V alpha 1 chain)
- COL5A2 (collagen type V alpha 2 chain)
- DKK1 (dickkopf Wnt signaling pathway inhibitor 1)
- MACROH2A1 (macroH2A.1 histone)
- MESP1 (mesoderm posterior bHLH transcription factor 1)
